# cellular response to zinc ion starvation

Organism: Aspergillus nidulans FGSC A4
Source: Gene Ontology annotations
Aspect: biological process
Evidence codes: IEA electronic annotation

Any process that results in a change in state or activity of a cell (in terms of movement, secretion, enzyme production, gene expression, etc.) as a result of deprivation of zinc ions.

Genes annotated directly (1):
- ANIA_06191 (GTP-binding protein): involved in, IEA

Identifier: GO:0034224
Synonyms: cellular response to zinc ion limitation; cellular response to zinc starvation
Parent terms: is a cellular response to starvation; is a response to zinc ion starvation
